Organism: Xenopus tropicalis
Source: Alliance of Genome Resources disease annotations
Evidence codes: IEA electronic annotation

Associated genes (1):
- ror2 (receptor tyrosine kinase like orphan receptor 2): implicated via orthology, IEA based on ROR2 (Hsa), Ror2 (Mmu)

Disease: brachydactyly type B1
A brachydactyly characterized by short middle phalanges, rudimentary or absent terminal phalanges and nail aplasia that has material basis in heterozygous mutation in the ROR2 gene on chromosome 9q22.
Identifier: DOID:0110969
Synonyms: BDB; BDB1; brachydactyly, type B
Parent terms: is a brachydactyly; is a genetic disease
